# embryonic neurocranium morphogenesis (GO:0048702)

Organism: Rattus norvegicus
Source: miEAA, GO Annotations indirect mature

microRNAs (1):
rno-miR-200a-3p
